Organism: Homo sapiens
Source: Rat Genome Database disease ontology annotations
Evidence codes: EXP inferred from experiment; IAGP association of genotype and phenotype; IDA direct assay; IEP expression pattern; ISO sequence orthology

Genes annotated directly (62):
- ATP5F1A (ATP synthase F1 subunit alpha): IEP PMID:24448401
- AVP (arginine vasopressin): ISO PMID:18925713
- BDNF (brain derived neurotrophic factor): treatment, ISO PMID:24622829; ISO PMID:32227765
- C1R (complement C1r): IAGP from ClinVar PMID:35307828
- CCM2 (CCM2 scaffold protein): IAGP from ClinVar PMID:28492532; IAGP from ClinVar PMID:33268848
- CDK5 (cyclin dependent kinase 5): treatment, ISO PMID:27118553
- CHMP2B (charged multivesicular body protein 2B): IAGP from ClinVar PMID:35307828
- COL4A1 (collagen type IV alpha 1 chain): IAGP from ClinVar PMID:28492532; IAGP from ClinVar PMID:35307828
- COLGALT1 (collagen beta(1-O)galactosyltransferase 1): IAGP from ClinVar PMID:35307828
- CREB1 (cAMP responsive element binding protein 1): treatment, ISO PMID:27923588
- DIAPH1 (diaphanous related formin 1): IAGP from ClinVar PMID:28492532
- DNAJC13 (DnaJ heat shock protein family (Hsp40) member C13): IAGP from ClinVar PMID:35307828
- EIF4E (eukaryotic translation initiation factor 4E): ISO PMID:23053837
- EPO (erythropoietin): ISO PMID:17037738
- FGFR1 (fibroblast growth factor receptor 1): treatment, ISO PMID:22500404
- FLT1 (fms related receptor tyrosine kinase 1): treatment, ISO PMID:22500404
- GCLM (glutamate-cysteine ligase modifier subunit): susceptibility, IAGP PMID:17548779
- GPX1 (glutathione peroxidase 1): treatment, ISO PMID:24968700
- GRIN1 (glutamate ionotropic receptor NMDA type subunit 1): IEP PMID:25261450
- GRIN2A (glutamate ionotropic receptor NMDA type subunit 2A): IAGP from ClinVar PMID:35307828; IEP PMID:25261450
- GRIN2B (glutamate ionotropic receptor NMDA type subunit 2B): severity, IEP PMID:25261450
- GSK3B (glycogen synthase kinase 3 beta): treatment, ISO PMID:27118553
- HSPA1A (heat shock protein family A (Hsp70) member 1A): IAGP PMID:15832029
- HTRA1 (HtrA serine peptidase 1): IAGP from ClinVar PMID:24500651
- IGF1 (insulin like growth factor 1): ISO PMID:22342912 | severity, IEP PMID:16181175
- IGF1R (insulin like growth factor 1 receptor): IAGP PMID:16983186
- IL1B (interleukin 1 beta): IEP PMID:16600299
- ITM2B (integral membrane protein 2B): IAGP from ClinVar PMID:33268848
- KRIT1 (KRIT1 ankyrin repeat containing): IAGP from ClinVar PMID:33268848
- LPA (lipoprotein(a)): IEP PMID:15211075
- MAPK1 (mitogen-activated protein kinase 1): treatment, ISO PMID:24070657
- MAPT (microtubule associated protein tau): treatment, ISO PMID:27118553
- MIR143 (microRNA 143): exacerbates, ISO PMID:36459592 | treatment, IEP PMID:36459592
- MMP2 (matrix metallopeptidase 2): ISO PMID:16385583
- MTHFR (methylenetetrahydrofolate reductase): IAGP from ClinVar PMID:35307828
- MTOR (mechanistic target of rapamycin kinase): ISO PMID:23053837
- NEFL (neurofilament light chain): IEP PMID:29391125
- NMNAT2 (nicotinamide nucleotide adenylyltransferase 2): IAGP from ClinVar PMID:35307828
- NOX1 (NADPH oxidase 1): treatment, ISO PMID:24294978
- NTRK2 (neurotrophic receptor tyrosine kinase 2): treatment, ISO PMID:32227765
- PCNT (pericentrin): IAGP from ClinVar PMID:35307828
- PDE9A (phosphodiesterase 9A): treatment, ISO PMID:30916555
- POLG (DNA polymerase gamma, catalytic subunit): IAGP from ClinVar PMID:25741868
- PON2 (paraoxonase 2): IAGP PMID:11803456
- PRNP (prion protein (Kanno blood group)): IAGP from ClinVar PMID:35307828
- RPGRIP1L (RPGRIP1 like): susceptibility, IAGP PMID:22425971
- RPS6 (ribosomal protein S6): treatment, ISO PMID:25767501
- SDHAF1 (succinate dehydrogenase complex assembly factor 1): EXP from CTD PMID:19465911
- SLC20A2 (solute carrier family 20 member 2): IAGP from ClinVar PMID:35307828
- SMAD4 (SMAD family member 4): IAGP from ClinVar PMID:28492532
- SNCA (synuclein alpha): IAGP from ClinVar PMID:35307828; IEP PMID:18577885
- SNCG (synuclein gamma): IEP PMID:18577885
- SREBF2 (sterol regulatory element binding transcription factor 2): IDA PMID:16082694
- SST (somatostatin): ISO PMID:18925713
- THSD1 (thrombospondin type 1 domain containing 1): IAGP from ClinVar PMID:35307828
- TMEM106B (transmembrane protein 106B): IAGP from ClinVar PMID:33268848
- TNF (tumor necrosis factor): susceptibility, IAGP PMID:11273064
- TP53 (tumor protein p53): ISO PMID:18083315
- TSC2 (TSC complex subunit 2): IAGP from ClinVar PMID:25741868
- TUBB2A (tubulin beta 2A class IIa): IAGP from ClinVar PMID:35307828
- UBQLN2 (ubiquilin 2): IAGP from ClinVar PMID:35307828
- VPS13A (vacuolar protein sorting 13 homolog A): IAGP from ClinVar PMID:35307828

Further genes annotated to more specific terms (6):
BAX, NOTCH3, BCL2, APP, G6PD, IL2

Disease: vascular dementia
A dementia that involves impairments in cognitive function caused by problems in blood vessels that feed the brain.
Identifier: DOID:8725
Synonyms: acute onset vascular dementia; Arteriosclerotic Dementia; arteriosclerotic dementias; Binswanger's Disease; Binswanger's Encephalopathy; Binswanger Disease
Parent terms: is a dementia; is a intracranial arteriosclerosis; is a cerebrovascular disease; is a Leukoencephalopathies
Child terms with annotated genes: CADASIL (2); Multi-Infarct Dementia (5)
